# thalamus hyperplasia

Organism: Mus musculus
Source: Mouse Genome Informatics, Mammalian Phenotype annotations of single-gene genotypes

increase in the number of normal cells in normal arrangement in the thalamus, typically resulting in increased size

Genes whose perturbation gives this phenotype (2):
- Apaf1 (apoptotic peptidase activating factor 1): Apaf1<tm1Mak>/Apaf1<tm1Mak> PMID:9753321
- Shank3 (SH3 and multiple ankyrin repeat domains 3): Shank3<tm2.2Yhj>/Shank3<tm2.2Yhj> PMID:27161151

Identifier: MP:0000833
Synonyms: hyperplastic thalamus
Parent terms: is a enlarged thalamus
